nucleotide-excision repair (GO:0006289)
Drosophila melanogaster, FlyEnrichr library GO Biological Process 2018

Set type: genes annotated to a Gene Ontology biological process

Genes (23):
- PolE1 (DNA polymerase epsilon subunit 1)
- Brca2 (BRCA2, DNA repair associated)
- pic (piccolo)
- Rad23 (Rad23)
- Tfb4 (Transcription factor B4)
- Xpac (Xeroderma pigmentosum group A-like)
- hay (haywire)
- Mnn1 (Menin 1)
- Ssl1 (Suppressor of stem-loop mutation)
- Polr2I (RNA polymerase II subunit I)
- Xpd (Xeroderma pigmentosum D)
- PolQ (DNA polymerase theta)
- Xpc (Xeroderma pigmentosum, complementation group C)
- PCNA (Proliferating cell nuclear antigen)
- mei-9 (meiotic 9)
- mrn (marionette)
- Hus1-like (Hus1-like)
- RPA1 (Replication protein A1)
- Tfb5 (Transcription factor B5)
- Tfb1 (Transcription factor B1)
- RPA3 (Replication protein A3)
- Ercc1 (Ercc1)
- PolD1 (DNA polymerase delta subunit 1)
